# skeletal muscle organ development

Organism: Sus scrofa
Source: Gene Ontology annotations
Aspect: biological process
Evidence codes: IBA biological aspect of ancestor; IEA electronic annotation

The progression of a skeletal muscle organ over time from its initial formation to its mature state. A skeletal muscle organ includes the skeletal muscle tissue and its associated connective tissue.

Genes annotated directly (4):
- DES (desmin): involved in, IBA
- FXR1 (FMR1 autosomal homolog 1): involved in, IEA
- MYMX (myomixer, myoblast fusion factor): involved in, IEA; IBA
- SCN11A (sodium voltage-gated channel alpha subunit 11): involved in, IEA

Further genes annotated to more specific terms (42):
CAV2 MSC CHRND POPDC1 FOXP2 MEGF10 MYOZ3 FRMD4B VPS54 SIX4 PPP3CB KLHL40 FOXL2 MYLK2 SVIL MYF5 MEF2C VRK3 NPHS1 EGR2 DMD MYOG KLHL41 STRA6 CNTNAP1
ACTA1 CCNT2 MYORG TCF21 DLL1 COL6A1 MYOZ1 CHRNA1 SELENON MSTN CFLAR RHOA RYR1 LEMD2 WT1 MYF6 MYOD1

Identifier: GO:0060538
Parent terms: is a muscle organ development
Child terms with annotated genes: extraocular skeletal muscle development (1); skeletal muscle tissue development (40); diaphragm development (4)
